Organism: Homo sapiens
Source: Harmonizome dataset GO Biological Process Annotations
Set type: biological process
Association: gene-biological process associations from curated gene annotations
Measurement: association by literature curation

Genes (24):
- ABCA12 (ATP binding cassette subfamily A member 12)
- ACTN2 (actinin alpha 2)
- ASTN2 (astrotactin 2)
- CAV3 (caveolin 3)
- CDH1 (cadherin 1)
- COMMD1 (copper metabolism domain containing 1)
- CTNNB1 (catenin beta 1)
- EGF (epidermal growth factor)
- GBF1 (golgi brefeldin A resistant guanine nucleotide exchange factor 1)
- GPD1L (glycerol-3-phosphate dehydrogenase 1 like)
- GPM6B (glycoprotein M6B)
- KCNAB2 (potassium voltage-gated channel subfamily A regulatory beta subunit 2)
- LEPROT (leptin receptor overlapping transcript)
- NEDD4L (NEDD4 like E3 ubiquitin protein ligase)
- RAB11B (RAB11B, member RAS oncogene family)
- RAB11FIP5 (RAB11 family interacting protein 5)
- RANGRF (RAN guanine nucleotide release factor)
- SNX33 (sorting nexin 33)
- STX3 (syntaxin 3)
- STX4 (syntaxin 4)
- SYNJ2BP (synaptojanin 2 binding protein)
- TAX1BP3 (Tax1 binding protein 3)
- TNF (tumor necrosis factor)
- TOR1A (torsin family 1 member A)

Set: regulation of protein localization to cell surface
Any process that modulates the frequency, rate or extent of protein localization to the cell surface. (Gene Ontology, GO_2000008)
Link: http://amigo.geneontology.org/amigo/term/GO:2000008
